Factor: nhr-2 (Nuclear hormone receptor family member nhr-2)
Organism: Caenorhabditis elegans
Source: ChIP-Atlas target genes
Method: ChIP-seq peaks within 1 kb of the transcription start site, averaged over public experiments; at most 1,000 genes are listed

Genes ranked by mean peak score (1000):
dex-1, tir-1, fbxl-5, mnk-1, syd-2, nhr-2, cgef-1, par-3, Y71A12B.12, ces-2, ZK909.6, D1046.16, C26H9A.3, Y80D4G.2, ces-1, mct-6, rsd-3, R02D5.24, unc-73, C39B5.2, F53C11.5, F53C11.4, set-20, klp-6, trf-2,
ahr-1, pqn-21, lgl-1, cye-1, clec-9, act-4, Y62E10A.3, R04A9.9, R04A9.7, C53C11.4, ZK1053.2, pqn-87, T25B9.3, C09F9.2, C47A4.1, F23F1.4, frm-5.2, lipl-7, T03F1.6, C55C3.8, pop-1, K08D8.6, K08D8.1, F39E9.14, T28C6.5,
T28C6.3, B0284.3, srh-2, txt-2, cst-2, C24A8.6, C05A9.2, egl-44, ceh-20, cst-1, C33A11.2, crn-4, lgc-26, hmp-1, sre-47, gldi-4, pkc-3, K08B12.3, cutl-2, F53B3.5, Y57G11C.8, acl-4, F57G12.1, T27F7.12, eef-1A.2,
C01G6.3, msp-78, tlp-1, ZK1053.4, C07D10.5, W03G11.4, sax-1, tmem-24, R11G1.2, nra-3, lin-24, sqv-8, ZK1307.9, mtss-1, mig-22, fzr-1, M79.2, fahd-1, ZK688.5, ret-1, cdk-2, cki-1, tba-1, cox-5B, nhr-94,
nhr-152, ver-3, unc-84, W05H9.4, cht-1, Y43F8B.2, F40G9.6, F40G9.5, Y41E3.13, F33E2.5, fbxa-75, F09C8.2, C37A5.6, Y57G11C.1130, sem-2, vab-10, mdf-2, clc-23, smg-8, K04B12.2, ZK1248.17, H41C03.3, aat-3, W04A8.4, tasp-1,
rnf-113, K01G5.10, R119.5, T24B8.4, trt-1, jac-1, srh-246, cutl-25, Y55D5A.3, T09B4.3, crh-2, B0353.1, his-65, his-57, his-47, cki-2, C14B9.2, cnd-1, meic-1, T02G5.15, T02G5.14, gsa-1, hsp-3, C15H9.5, his-48,
tbx-7, C25D7.9, gadr-6, fbxb-93, fbxb-56, mff-1, sec-61.G, F32D8.7, F32D8.13, sdz-25, M116.1, srz-32, M163.1, C18B12.4, his-66, his-58, cnx-1, bud-31, gpa-9, gpa-8, Y1A5A.1, C36E8.6, tba-2, C47B2.2, rps-20,
ekl-4, coh-1, F52F12.8, spe-58, ugt-24, C49A9.6, C09F9.1, myrf-2, F38B6.6, F13C5.2, T02C1.1, scpl-3, sto-1, pck-2, fbxc-51, ceh-53, kup-1, F18H3.1, Y37E3.30, cyp-31A2, atz-1, snt-5, F08G2.8, iff-2, F54C9.14,
zip-8, sri-16, mog-3, nhr-32, miz-1, Y51B9A.5, M02D8.3, his-68, his-67, alg-5, asp-19, F35D2.3, rab-6.2, eyg-1, ain-2, ZK938.1, mob-2, nhr-1, F10C1.9, ect-2, cdl-1, set-15, T16A1.2, bet-2, F17E5.2,
sri-17, fmi-1, Y59A8B.24, unc-112, prkl-1, rpl-11.2, rfc-4, eef-1A.1, Y62H9A.7, ins-37, ceh-40, F17A2.13, T27F6.10, F56H6.2, unc-82, T24C4.2, his-50, his-49, his-28, his-27, arrd-1, K06C4.1, F07B7.8, egg-5, ceh-16,
tbck-1, fbxb-88, his-60, his-59, rap-2, otub-1, his-54, his-53, his-52, his-51, his-22, his-21, his-20, his-19, C25D7.10, sec-16A.1, swah-1, his-6, his-5, his-32, his-31, F21C10.10, K10B4.3, unc-5, rgs-8.2,
his-18, his-17, frpr-13, cdc-48.1, C06A1.6, atgp-1, mig-10, his-4, his-3, aqp-2, Y8A9A.2, ZC262.7, Y43F4A.4, rgs-8.1, his-42, Y54H5A.2, glr-8, cdf-1, Y23H5B.3, R05D7.3, dpy-27, F44E5.4, tmem-107, serp-1.1, rps-26,
piki-1, C09G12.17, igcm-4, epg-2, efl-3, rps-13, nfx-1, rpl-3, W04G5.8, W04G5.16, pac-1, set-16, drr-2, puf-9, mca-1, flh-1, atat-2, fkb-7, egl-46, cka-2, B0511.12, wwp-1, pdi-1, ntl-2.1, C14B1.2,
C05D9.7, T13G4.4, sms-2, fasn-1, affl-2, rps-19, hsr-9, ddr-2, eef-2, clsp-1, ipmk-1, aakg-1, F44E5.5, tub-2, hmg-11, clec-140, Y71G12A.5, T05A7.6, C05B5.4, vav-1, nhr-23, rpn-3, lam-3, hsp-110, lact-5,
his-64, his-63, icd-2, cya-1, sav-1, his-44, his-43, his-16, his-15, his-12, his-11, egl-30, C53H9.4, slcr-46.3, frm-2, srt-63, nhr-35, T28A11.22, sel-2, mtm-3, flcn-1, sex-1, btb-6, atf-6, tag-196,
ftt-2, tag-340, rpl-35, nhl-2, T09A12.8, T09A12.1, selt-1.1, plrg-1, F58D5.5, rnst-2, acs-13, utx-1, mdl-1, str-52, srbc-20, cdc-25.2, tag-353, cup-2, rps-28, Y41D4B.4, Y105C5A.1, srv-21, rpl-5, col-38, aco-1,
eelo-2, lin-28, Y18D10A.4, F28H1.1, rpl-18A, met-1, Y17G9B.5, C43E11.12, unc-85, F44E7.4, set-21, rpl-7A, his-62, his-61, dsh-2, Y43F4A.1, his-34, his-33, his-30, his-29, R13A5.7, mom-5, T28B11.1, jmjd-3.2, hmg-1.1,
fmo-2, grk-1, F19C6.2, aak-2, thk-1, tre-1, ins-13, dad-1, chd-7, drap-1, trap-2, ile-2, R09A8.2, hsp-60, dnj-13, Y22D7AL.10, T09B4.5, F54D5.9, rpl-15, rig-1, abl-1, K11H12.8, K11H12.1, wapl-1, htz-1,
cbp-1, rpl-37A, bop-1, E02C12.12, vps-39, prp-31, nurf-1, nstp-5, mat-1, dhhc-10, ztf-16, dab-1, rpl-35A, farl-11, eef-1G, ctf-4, Y47H10A.4, mtre-1, tre-3, igcm-3, tlk-1, nhr-48, arr-1, unc-39, Y57G11C.5,
T26A8.4, pdtf-1, pqn-42, mrp-5, efhd-1, ceh-89, Y53G8AM.8, hil-3, obr-4, dpy-23, fbxa-221, F55C12.2, shc-2, irld-1, Y47G6A.31, rpn-9, rgs-9, alg-2, T06D8.9, F56H9.2, F32H2.12, ash-2, nosr-1, ztf-11, his-9,
his-26, his-25, his-14, his-13, his-10, F59C12.4, inx-2, amx-1, W02D3.4, W02D3.13, clec-12, F13E9.11, top-2, sre-44, npp-3, hlh-16, Y52B11A.19, D1044.6, zip-2, hmg-1.2, elk-2, Y51H4A.938, fbxb-70, C07A12.18, inf-1,
gei-4, flap-1, F07C6.4, C05G5.5, fce-2, dnj-24, F48F5.8, noca-1, ent-2, best-20, spe-40, K04G2.7, tra-3, ppm-1.A, his-8, his-7, eor-2, dld-1, Y43F8B.18, nspg-9, F17H10.1, C46C11.4, vab-15, F46H5.2, mrpl-44,
mccc-2, mrck-1, imp-2, enpl-1, vps-32.1, soem-1, let-4, icd-1, hst-3.1, C56C10.7, vang-1, scd-1, ska-3, rps-12, srlf-31, C09E7.4, ZK402.2, ZK402.1, malt-1, lgg-2, ceh-38, ceh-22, uggt-1, cyc-2.1, H28G03.2,
F40E10.5, pdi-2, dsh-1, bra-1, ubql-1, pdi-3, hsp-16.49, hsp-16.11, hsp-16.1, ire-1, sti-1, pde-3, fah-1, ced-8, Y110A2AL.4, B0281.5, fust-1, nhr-91, lin-23, nrde-3, T16G1.9, T16G1.18, C14H10.2, F36A2.7, sqd-1,
rsl-24D1, maph-1.1, Y105C5A.1272, Y105C5A.1268, vgln-1, rps-3A, ifet-1, glr-6, gln-1, ZK688.7, Y39G8B.1, F59B1.8, F46H5.4, C08H9.16, H05C05.2, C06A6.2, cox-6B, nduc-2, Y71H2AM.20, K08E7.8, prp-8, bath-42, Y39G10AR.11, mig-13, C35E7.5,
C24H12.1, unc-2, skr-21, rps-23, pqn-59, pfkb-1.2, mpst-3, lag-2, dpm-3, cox-5A, ZK899.3, ZK899.2, ZC8.6, W05E10.5, K01A2.5, F28C10.3, F19B10.4, W01C8.5, C33E10.1, ntl-11, fdx-2, Y73F8A.26, pax-3, cec-1, F46F3.3,
sur-5, F07H5.13, F54D5.5, tep-1, spon-1, spk-1, rpl-31, rheb-1, rgs-7, plk-2, nex-2, mans-3, lect-2, gap-3, epg-7, dhhc-1, cutl-5, Y49E10.4, Y44E3A.1, sac-2, W01D2.3, rpl-37.1, T25E12.6, R02F2.1, M03B6.4,
F39G3.3, C36B7.6, C03B1.7, B0464.9, tag-52, cav-1, sdz-19, inx-3, hst-3.2, madf-10, cey-1, axl-1, Y82E9BR.17, T02E1.2, F40B5.2, zip-7, sld-2, larp-5, F16B12.6, myrf-1, ins-24, ubr-4, tatn-1, sul-1, ssb-1,
spcs-3, sec-15, lin-36, lido-7, hmg-6, Y77E11A.23, T28D6.4, K12H4.5, K12H4.3, K09C4.9, F21D9.11, prel-3, C28G1.2, sdz-5, Y53G8AM.2, K02E7.7, K02E7.4, F27E5.3, noah-1, mstr-2, F09A5.3, syf-2, hsp-90, clec-266, Y61B8B.3,
K04G7.1, C47E8.4, C47E8.11, twf-2, prx-1, T01D3.3, ndab-2, mgrn-1, pdi-6, pab-2, dcp-66, fbxc-36, ztf-7, unc-76, rpl-22, pcyt-1, pccb-1, lsy-12, lin-7, ints-8, ify-1, dpy-22, col-153, atg-18, Y71H2AM.3,
Y54G11A.9, Y54G11A.17, elof-1, Y54F10BM.9, Y38C1AB.5, Y38C1AB.1, VY10G11R.1, T22B7.4, F55C9.5, F17C11.4, F07A5.4, C18B2.4, lelo-3, C06B8.7, zip-9, tbx-9, sup-37, F17C11.26, riok-3, fbxc-40, ceh-27, Y111B2A.12, rabr-1, sym-4, ogt-1,
hlh-2, C10G11.6, C04B4.6, tbx-11, sqrd-1, otub-2, T22C1.11, nrde-2, nlr-1, his-56, his-55, his-46, his-45, atad-3, C18A11.3, R06B9.5, F48A11.4, F31A3.5, syg-2, C24H12.18, trap-3, sor-3, sec-61.B, rga-8, nhr-71,
lin-66, lact-4, his-2, his-1, guk-1, glit-1, dnj-14, cest-17, ZC13.1, Y34B4A.2, Y105C5B.19, gldi-2, M05D6.5, F22E5.20, F22E5.1, vha-12, apm-3, EEED8.2, egl-27, cmtr-1, sucl-1, lam-2, W10D9.1, srx-125, pbrm-1,
alg-1, ZC506.1, T28F4.4, T27A1.2, K05C4.8, daf-3, spc-1, phy-2, pek-1, epn-1, dnj-5, zmp-5, unc-116, tomm-20, str-12, spn-4, spe-39, rps-16, pqn-41, pola-1, oac-39, mut-15, mec-6, kin-34, gcy-33,
fib-1, fbxa-153, agt-2, Y47D3A.1, Y27F2A.8, Y27F2A.6, cpr-9, F17A9.4, F13A7.14, F09E5.3, B0524.6, siah-1, dhhc-9, gmeb-1, chd-3, F44F1.6, C08F1.11, unc-108, mek-1, lgg-1, ccdc-47, F53C3.6, ztf-13, cgh-1, C07H6.9,
sap-140, hst-6, his-37, C50F4.6, R02D5.1, sir-2.2, seip-1, sdc-1, sas-6, rps-10, rga-1, rde-2, rde-12, pfd-6, lin-42, kle-2, ife-3, hsp-16.41, hsp-16.2, hex-2, dyci-1, cnk-1, arrd-24, aars-1, ZK177.1,
Y45F10D.7, dnbp-1, F38B7.3, F38B7.17, tmem-39, C29E4.12, B0348.10, tab-1, rpl-9, mom-1, mlc-5, lpd-7, lin-8, hip-1, ceh-39, T26C11.9, tos-1, sup-26, rab-5, nmat-2, eif-2Bgamma, dnj-9, T22C1.6, F54F2.6, tmyb-1,
K07C5.3, K07C5.13, B0035.21, vps-25, fbxl-2, ufbp-1, rpl-12, lsy-2, lin-54, F57C7.4, crt-1, F47G3.3, twk-45, tag-294, taf-3, snr-4, ruvb-2, rad-51, npp-18, npp-10, mog-4, mfsd-13.1, imb-1, fbxa-150, epi-1,
cyk-3, cls-3, Y73C8B.2, Y38H6C.9, T22D1.18, C04A11.5, B0205.8, B0205.12, rsp-6, let-381, C33H5.13, F13E6.1, lin-59, C06E2.9, srsx-6, hsp-12.3, F38E11.9, F18A11.2, C16H3.3, vps-51, lin-35, calu-1, R11.4, lin-13, Y54B9A.1,
tbc-14, sup-35, pqn-20, mxl-3, mrpl-12, ife-4, fld-1, dnj-29, cct-8, ndua-2, Y55F3AR.2, Y48A6C.4, Y39A1A.22, Y39A1A.21, Y39A1A.20, W08F4.13, W08F4.12, pir-2, F43B10.1, F16B12.4, D2096.7, rplp-2.1, etfm-1, C31H5.4, unc-60
